Gene list: synaptic
Species: Homo sapiens
Database: Harmonizome dataset GeneRIF Biological Term Annotations
Set type: biological term
Association: gene-biological term associations from literature-supported statements describing functions of genes
Measurement: association by literature curation

Genes (305):
ABCA1, ACHE, ACTA1, ACTN1, ADAM22, ADCY8, ADGRB1, AGAP2, AGER, AMOTL2, AP2B1, AP2M1, APBB1, APOE, APP, AQP4, ARC, BACE1, BAIAP2, BASP1, BCL2, BDNF, BLMH, BSN, CABP1,
CACNA1A, CADM1, CALM1, CAMK2A, CAPN1, CAPN2, CAPRIN1, CASK, CASP3, CBLN1, CCK, CCL5, CDH2, CDK5, CDK5R1, CDKL5, CHGA, CHRNA4, CHRNA7, CLASP2, CNGA1, CNR1, CNTNAP2, COL17A1, COMT,
CPLX1, CPLX2, CSK, CXCL10, CXCL12, CXCR4, CYP2A6, DAO, DAOA, DBI, DBNL, DCTN1, DISC1, DLG1, DLG3, DLG4, DMC1, DMD, DNAJC6, DNM1, DNM1L, DNMT1, DNMT3A, DOCK8, DPP6,
DRD2, DRD4, DSCAM, DSCAML1, DSTN, DTNBP1, DYNC1I1, DYRK1A, EEA1, EGFR, EIF2S1, ELAVL4, ELP3, EPB41L3, EPHB3, EPS15, F2R, FECH, FGF2, FMN2, FMR1, FOXP2, FRMPD4, FUS, FYN,
G3BP1, GABBR1, GABPA, GABRA1, GABRA3, GABRB1, GABRB3, GABRG1, GABRG2, GDNF, GHSR, GLUD1, GPHN, GPR35, GRIA1, GRIA2, GRIA3, GRIA4, GRID2, GRIK5, GRIN1, GRIN2B, GRIP1, GRK1, GRM1,
GRM2, GRM6, GRN, GSK3B, HDAC2, HIF1A, HOMER1, HSPA4, HSPA9, HTR2A, HTR2C, HTT, IGF1, IL13, IL1B, INS, INSR, IQGAP1, ITM2B, ITSN2, KCNA3, KCNA4, KCNJ10, KCNJ3, KIF16B,
KIF1B, KIF4A, KIF5C, L1CAM, LEP, LGI1, LRRC7, LRRK2, LSAMP, MAPK14, MAPK3, MAPK8IP3, MAPT, MECP2, MINK1, MIR134, MIR137, MIR146A, MIR212, MMP3, MTOR, MUSK, MYH9, MYO5A, NCAM1,
NCK2, NCKIPSD, NECTIN1, NGF, NGFR, NLGN1, NLGN4X, NMNAT1, NMNAT2, NPTN, NR4A2, NRG1, NRGN, NRXN1, NRXN3, NSF, NTRK2, NUMB, NYX, ORC3, OTOF, P2RX4, P2RY1, PAK3, PARD6A,
PARK7, PAX5, PCDH11X, PCDH17, PDCD1, PHLDB2, PICK1, PIP5K1C, PLA2G6, PNPLA6, PPARG, PPFIA1, PPID, PPP2R2C, PPT1, PRICKLE1, PRKCQ, PRKCZ, PRKDC, PRKN, PRNP, PRSS12, PRUNE2, PSEN1, PSIP1,
PSMD2, PTEN, PTGS2, PTPRN2, PTPRT, PXK, RAB3A, RAB5B, RAD51, RAG1, RAG2, RANBP9, RELN, REST, RGS7, RIMS2, RNF216, RPH3A, RTN4, RTN4RL2, RYR3, SEMA3A, SHANK2, SHANK3, SLC12A5,
SLC16A7, SLC18A2, SLC1A1, SLC1A2, SLC1A6, SLC4A4, SLC6A2, SLC6A3, SLC6A4, SLC6A9, SLC9A9, SMN2, SNAP25, SNAP29, SNAPIN, SNCA, SNCAIP, SOD1, SPART, SPRY2, SRC, STX4, STXBP1, SV2A, SV2B,
SYN1, SYN2, SYNGAP1, SYNGR3, SYNJ1, SYP, TACR1, TARDBP, THBS1, TJP1, TNFRSF21, TOR1A, TPPP, TRH, TRPM1, TRPV1, UBE3A, UBQLN1, UNC13A, VAMP1, VAMP2, VASP, VCAN, VGF, WHRN,
WIPF1, WWC1, YWHAQ, YWHAZ, ZC4H2
